ZFP82 (ZFP82 zinc finger protein)
Homo sapiens, ChEA3 tissue library, lymphatic

Content: genes co-expressed with the factor in samples of this tissue

Co-expressed genes (300):
LA16C-431H6.6, ZNF225, PKNOX1, ZNF136, TSEN2, ZNF283, TUBD1, PTPRO, RASL10B, LYRM7, EIF3EP2, GSG1, ZNF852, NEK5, HUS1, ZFYVE26, ARMC9, TYW5, ZNF570, PROSER3, DMBT1L1, TUT4, PCDHA4, CLLU1, ZNF506,
RP11-358L22.2, OLA1P3, CHP2, RP11-730A19.5, FTLP6, NFX1, PROX2, RP11-449H3.3, DOC2A, RP11-44D5.1, ZNF461, RSBN1, ZFP91-CNTF, CTD-2192J16.17, SYCP3, ZNF791, ACOXL, ZNF713, ASH1L, ZNF793, PTK6, CYP20A1, BTBD18, RP13-198D9.4, USP37,
CYB5R4, YBX1P8, PPP5D1P, ZNF551, AC008074.1, CD44, AKAP11, SLC36A2, ZFP30, RP11-231P20.6, RBBP5, RP11-162G10.1, LRRC37A5P, CGAS, PUS10, BBS9, PSMD10P2, CFAP74, ZFP14, TFAP4, HUNK, RP11-455G16.1, SH2D3A, REDIC1, COL28A1,
RPS2P45, CDC73, ZFP42, NCOR1, PTCD3, ZNF669, ADAMTSL3, ZNF559, GDF5-AS1, CCL28, RP11-307A17.2, PHF3, PRORY, GALR1, CMSS1, ZNF226, CTD-2521M24.4, RP11-2I17.1, ANGPTL7, PHACTR2P1, SYT5, CNTN2, RP11-531F16.3, REL, CCDC141,
KCNRG, MEIOC, KCNJ9, FABP2, FLJ42102, ZNF321P, TRIM38, DNAJC24, PDZD9, NUP88, BLOC1S5, CEP19, RP11-231N9.1, ZBTB8B, FUZ, USP34, SLC17A7, RP11-430L17.1, AC005086.1, NEMP2, B3GNT4, MTCO1P25, SHOC2, AC016549.1, ELMOD3,
FBXO48, RP11-288K12.1, PDE6A, RP11-349G13.1, FOXP1, RP11-18B3.2, PGM5P2, WFDC8, MIOS, ZNF568, AC011933.2, PDE11A, RNMT, RP11-113K21.1, PCDHA10, STOML1, TVP23C, ZNF665, CTD-2369P2.10, WHAMM, PRKN, ZSCAN12, EREG, NAP1L6P, MRPS17P1,
ZNF844, KMT2A, KMT2C, MAS1, SART3, ZNF843, BEND2, SLC10A2, ILDR1, LRRC24, FFAR4, ZNF143, NT5DC3, ZNF621, AL353898.1, CDCA4P1, RP11-326A13.3, SOD2, PCDHGB9P, ZNF17, ZNF493, EML5, CFL1P1, DRC3, FCF1P7,
DPRXP4, RP11-662B19.1, KATNAL2, GFI1B, HECW1, RP11-820K3.4, TNRC6B, TNIP3, CRX, RP11-286N22.8, AP1B1P1, SRARP, ZNF382, PRRC2C, UBR4, SPATA32, ZNF439, ZNF274, DNAJB7, TRPM7, SAG, UBN2, RPL23AP55, RAD51B, RP11-101B14.1,
RSF1, RPS16P5, OR7E94P, RAD51AP1P1, POLHP1, RPS15AP16, ALG11, SLC28A2, RAD51C, RP11-506B6.7, IL1RN, TRNAU1AP, TMEM131L, FRYL, ATP1A4, RP11-677N16.1, TTYH1, ZNF234, TMPRSS11BNL, AC125238.2, RP11-330L19.2, PPP1R26P1, NFKB1, IGKV3D-7, UPF2,
THOC5, PIK3C3, STMND1, RABEP1, CTB-179I1.2, SPEN, NIPAL3, TSLIG2, COX6CP17, RP11-144H23.2, CLOCK, MTCO3P44, GATAD2B, CFAP221, ZNF326, RP11-188C12.2, SNIP1, VN1R65P, SLC19A4P, EFHB, AC073476.1, ZNF747, RP11-766H1.1, ZIM3, NANOG,
RP11-665C16.1, CYP4F8, RP11-271C24.3, KRTAP9-6, IGBP1P1, IQCF3, RP11-274B21.1, RP11-12J10.3, CH17-224D4.2, SENP1, DNAAF6, RP11-330M2.3, AMD1P3, RPL23AP23, CNOT1, TSPAN10, MGAT4C, TPM3P7, MED17, MTND5P25, HNRNPA1P35, ZNF141, ZNF490, AC016712.1, ADD2,
ZNF233, RPL29P25, NME6, FBXO28, ERC1, RP11-266I3.1, TCEANC, DUXAP7, AC004953.1, MILR1, NDUFB4P3, RP11-586D19.1, TRIM72, PCYT1B, AC140076.1, OR11A1, RPL21P136, RAD52, CFAP97D1, NPAP1P3, ZRANB3, CIBAR1P2, AL590762.10, CTB-134H23.3, ANKHD1
